# Kawasaki syndrome

Organism: Homo sapiens
Source: miEAA, MNDR precursor

microRNAs (2):
hsa-mir-200c, hsa-mir-371a
